GO term: negative regulation of calcineurin-mediated signaling
Species: Candida parapsilosis CDC317
Database: Gene Ontology annotations
Description: Any process that stops, prevents or reduces the frequency, rate or extent of calcineurin-mediated signaling.
Identifier: GO:0106057
Parent terms: is a negative regulation of calcium-mediated signaling; is a regulation of calcineurin-mediated signaling
Regulates: negatively regulates calcineurin-mediated signaling
Aspect: biological process
Evidence codes: IEA electronic annotation

Genes annotated directly (1):
- CMK2 (calmodulin-dependent protein kinase): acts upstream of or within, IEA
